CXXC1 (CXXC finger protein 1)
Homo sapiens, ChEA3 tissue library, fibroblast

Content: genes co-expressed with the factor in samples of this tissue

Co-expressed genes (300):
FOXM1, RECQL4, CTD-2318O12.1, TELO2, TAF1C, AMH, NDOR1, SGTA, RHOT2, SPEM1, CHTF18, CHMP1A, VARS1, RPUSD1, RP11-551L14.7, FAM133A, SCRIB, E2F4, STIP1, CAPN15, U2AF2, SF3A2, GPS1, DGKZ, PTBP1,
PES1, BOP1, HSF1, RAVER1, TEX14BP, KLC2, RBM42, HGS, PKMYT1, PTOV1, RBMY2QP, ZDHHC8, LMF2, KLHL17, SF3B4, TRABD, SSRP1, PSMD3, LRRC45, CENPT, RAB1B, SRRT, UBALD1, DCAF15, STARD3,
GRK2, CCAR2, SMARCB1, GPR137, SF1, DGCR2, GNG13, PTMS, ILF3, ATAD3A, TEAD4, CLUH, NELFB, PPP6R1, FKBP4, HIRA, SART1, SAMD1, CIZ1, ATXN2L, DYNC2I2, EIF4G1, SPINDOC, EDC4, EIF5A,
CCDC86, RANGAP1, PFN1, TRMT1, PPP5C, AUP1, NEURL4, CHERP, CDH24, GANAB, CCHCR1, POLD1, CDC37, RNF166, SCAF1, USP5, SIGLEC22P, SLC25A39, ELAC2, ARHGDIA, FANCA, PRR22, CABIN1, CPSF1, CHTF8,
CEP131, H2AX, ATN1, TMEM259, PCNX3, TRIM28, SNRPB, INPPL1, MRPS34, SNRNP200, PRPF19, MCIDAS, PPP1R16A, LMNB2, BAG6, ZNF598, FBXL6, STUB1, MCM5, ANAPC2, AP2M1, TBL3, SLC75A1, MED16, MAF1,
PSMC3, ADISSP, PRKCSH, PRRC2A, DDX11, MEN1, PIGQ, WDR18, REXO1, NUP62, GTPBP6, GPAA1, LRFN4, PPIL2, FPGS, TRAF7, STRN4, BCAR1, ADIPOR2, MED25, TEDC2, HDGF, NCAPD2, FLII, EFHD2,
TACC3, ZBTB12, TAF6, ATP13A1, TCF3, ERF, HMG20B, KHSRP, SRM, E4F1, RBM10, ZNF205, AAMP, SLC2A4RG, RPS6KA4, LRRC14, CAD, TMEM184B, MBD3, SIPA1, UBA1, PFKP, FADD, SYMPK, CASKIN2,
PPP1R14B, TAB1, PAF1, PKN3, IRAK1, PAK4, TUBB4B, TBC1D10B, BSG, INO80E, HNRNPM, PPM1G, ADAM15, CD2BP2, ADRM1, KLF16, PLCB3, SCYL1, CACTIN, SNRNP70, TOMM40, MAP7D1, ARHGEF1, SLC52A2, DOHH,
PPP1CA, CCDC124, UPF1, STX5, TYK2, RP11-22B23.1, KCTD17, SLC27A4, MICALL1, TMUB1, TMEM201, ARL6IP4, MRPL12, PSMD2, NOC2L, DRAP1, WDR46, PTPA, MTA1, EGLN2, THOP1, SBK2, WDR6, USF2, CTDP1,
BCL2L12, CSNK1G2, FBXW5, NOP2, MED24, ACADVL, DHX37, INTS1, CPT1B, RAB35, APH1A, MDC1, ZMYND19, MED15, PCBP1, CAPN1, CORO1B, PRMT1, NACC1, CRTC2, LZTR1, DPP3, GTF2H4, TOP3B, FAAP100,
LIG1, GNB2, SLC4A2, RTEL1, BTBD2, PFKL, CAPSL, NUMA1, PPP1R12C, MRPL38, FBF1, SLC25A10, CPSF7, CPTP, KEAP1, GDI1, TNFRSF12A, RBM14, SDF4, CAMK2N2, YWHAH, EWSR1, AXIN1, PACSIN2, PIEZO1,
PRKACA, HSPBP1, KMT2B, CIC, TP53I13, RAD23A, KAT2A, TTLL12, MRPL4, NCLN, TSC22D4, ARFGAP1, ACTN4, MAZ, CLPTM1, E2F1, DVL1, RNF126, TPRN, MOGS, PRPF31, CNPY3, ZNF653, FZR1, RPL8
